Organism: Homo sapiens
Source: KEA3, HIPPIE library
Content: binding partners from HIPPIE

Interacting proteins (15):
- ADAM30 (ADAM metallopeptidase domain 30)
- CDC37 (cell division cycle 37, HSP90 cochaperone)
- COLQ (collagen like tail subunit of asymmetric acetylcholinesterase)
- DNAJC13 (DnaJ heat shock protein family (Hsp40) member C13)
- DOK7 (docking protein 7)
- FKBP5 (FKBP prolyl isomerase 5)
- HSP90AA1 (heat shock protein 90 alpha family class A member 1)
- HSP90AB1 (heat shock protein 90 alpha family class B member 1)
- ILKAP (ILK associated serine/threonine phosphatase)
- NEDD8 (NEDD8 ubiquitin like modifier)
- PDZRN3 (PDZ domain containing ring finger 3)
- RAPSN (receptor associated protein of the synapse)
- RBSN (rabenosyn, RAB effector)
- STYX (serine/threonine/tyrosine interacting protein)
- SYNE1 (spectrin repeat containing nuclear envelope protein 1)

Kinase: MUSK (muscle associated receptor tyrosine kinase)
